# permanent neonatal diabetes mellitus

Organism: Xenopus tropicalis
Source: Alliance of Genome Resources disease annotations
Evidence codes: IEA electronic annotation

A neonatal diabetes that has material basis in homozygous mutation in the glucokinase gene (GCK), heterozygous mutation in the KCNJ11 and INS genes, or by heterozygous or homozygous mutation in the ABCC8 gene.

Associated genes (4):
- ins (insulin): implicated via orthology, IEA based on INS (Hsa), Ins2 (Mmu)
- gck (glucokinase (hexokinase 4)): implicated via orthology, IEA based on GCK (Hsa)
- kcnj11 (potassium inwardly rectifying channel subfamily J member 11): implicated via orthology, IEA based on KCNJ11 (Hsa), Kcnj11 (Mmu)
- ptf1a (pancreas associated transcription factor 1a): implicated via orthology, IEA based on PTF1A (Hsa)

Identifier: DOID:0060639
Synonyms: PDMI; permanent diabetes mellitus, of infancy; permanent neonatal diabetes mellitus (PNDM); PNDM
Parent terms: is a autosomal dominant disease; is a autosomal recessive disease; is a neonatal diabetes mellitus
